# adenylate cyclase-inhibiting G protein-coupled acetylcholine receptor signaling pathway

Organism: Rattus norvegicus
Source: Gene Ontology annotations
Aspect: biological process
Evidence codes: IBA biological aspect of ancestor; IDA direct assay; ISO sequence orthology; ISS sequence or structural similarity

An adenylate cyclase-inhibiting G protein-coupled receptor signaling pathway initiated by acetylcholine binding to its receptor, and ending with the regulation of a downstream cellular process.

Genes annotated directly (3):
- Chrm2 (cholinergic receptor, muscarinic 2): involved in, ISS; IBA; ISO
- Chrm4 (cholinergic receptor, muscarinic 4): acts upstream of or within, ISO | involved in, IBA
- Oprm1 (opioid receptor, mu 1): involved in, IDA PMID:8051154

Genes annotated directly: involved in, IBA (5):
Hrh4 Chrm5 Hrh3 Chrm3 Chrm1

Identifier: GO:0007197
Synonyms: muscarinic acetylcholine receptor, adenylate cyclase inhibiting pathway; muscarinic acetylcholine receptor, adenylyl cyclase inhibiting pathway
Parent terms: is a adenylate cyclase-inhibiting G protein-coupled receptor signaling pathway; is a G protein-coupled acetylcholine receptor signaling pathway
